Organism: Homo sapiens
Source: Harmonizome dataset GO Biological Process Annotations 2023
Set type: biological process
Association: gene-biological process associations from curated gene annotations
Measurement: association by literature curation

Genes (51):
- PRKCE (protein kinase C epsilon)
- HIF1A (hypoxia inducible factor 1 subunit alpha)
- CTSH (cathepsin H)
- ARSB (arylsulfatase B)
- TGFB2 (transforming growth factor beta 2)
- RREB1 (ras responsive element binding protein 1)
- BMPER (BMP binding endothelial regulator)
- GLUL (glutamate-ammonia ligase)
- DOCK1 (dedicator of cytokinesis 1)
- CLASP1 (cytoplasmic linker associated protein 1)
- EMP2 (epithelial membrane protein 2)
- VIL1 (villin 1)
- PLCG2 (phospholipase C gamma 2)
- MARVELD3 (MARVEL domain containing 3)
- IFNG (interferon gamma)
- PTPRR (protein tyrosine phosphatase receptor type R)
- HYAL1 (hyaluronidase 1)
- PFN2 (profilin 2)
- RTN4 (reticulon 4)
- ENPP2 (ectonucleotide pyrophosphatase/phosphodiesterase 2)
- RHOJ (ras homolog family member J)
- SASH1 (SAM and SH3 domain containing 1)
- CLASP2 (cytoplasmic linker associated protein 2)
- FGF10 (fibroblast growth factor 10)
- RAB25 (RAB25, member RAS oncogene family)
- IL4 (interleukin 4)
- RAB11A (RAB11A, member RAS oncogene family)
- CEACAM1 (CEA cell adhesion molecule 1)
- DOCK5 (dedicator of cytokinesis 5)
- EVL (Enah/Vasp-like)
- TACSTD2 (tumor associated calcium signal transducer 2)
- MACF1 (microtubule actin crosslinking factor 1)
- ADIPOR1 (adiponectin receptor 1)
- DUSP10 (dual specificity phosphatase 10)
- PPM1F (protein phosphatase, Mg2+/Mn2+ dependent 1F)
- SOX9 (SRY-box transcription factor 9)
- PFN1 (profilin 1)
- CAPN7 (calpain 7)
- PTK2 (protein tyrosine kinase 2)
- PTPRG (protein tyrosine phosphatase receptor type G)
- CORO1C (coronin 1C)
- PTPN23 (protein tyrosine phosphatase non-receptor type 23)
- MCC (MCC regulator of Wnt signaling pathway)
- GLIPR2 (GLI pathogenesis related 2)
- BMPR2 (bone morphogenetic protein receptor type 2)
- INSL3 (insulin like 3)
- SRC (SRC proto-oncogene, non-receptor tyrosine kinase)
- DAB2IP (DAB2 interacting protein)
- PLCG1 (phospholipase C gamma 1)
- PTN (pleiotrophin)
- HDAC6 (histone deacetylase 6)

Gene list: regulation of epithelial cell migration
Any process that modulates the frequency, rate or extent of epithelial cell migration. (Gene Ontology, GO_0010632)
Link: http://amigo.geneontology.org/amigo/term/GO_0010632
